GOMF_SEQUENCE_SPECIFIC_MRNA_BINDING
Homo sapiens, MSigDB 2026.2.Hs, GO molecular function

sequence-specific mRNA binding

Exact source: GO:1990825

Members (311):
DHFR, DHFRP1, DHX9, ETF1, FMR1, L1TD1, LARP6, LIN28A, MIR1-1, MIR100, MIR101-1, MIR103A1, MIR103B1, MIR105-1, MIR106A, MIR106B, MIR107, MIR10A, MIR10B, MIR1181, MIR1207, MIR1224, MIR1246, MIR125A, MIR125B1,
MIR126, MIR1260B, MIR127, MIR1271, MIR1277, MIR128-1, MIR129-1, MIR1298, MIR130A, MIR130B, MIR132, MIR133A1, MIR133B, MIR134, MIR135A1, MIR135B, MIR136, MIR137, MIR138-1, MIR139, MIR140, MIR141, MIR142, MIR143, MIR144,
MIR145, MIR146A, MIR146B, MIR147A, MIR148A, MIR148B, MIR149, MIR150, MIR151A, MIR152, MIR153-1, MIR154, MIR155, MIR15A, MIR15B, MIR16-1, MIR17, MIR181A2, MIR181B1, MIR181C, MIR181D, MIR182, MIR183, MIR185, MIR186,
MIR187, MIR188, MIR18A, MIR18B, MIR1908, MIR190B, MIR191, MIR192, MIR193A, MIR193B, MIR194-1, MIR195, MIR196A1, MIR199A1, MIR199B, MIR19A, MIR19B1, MIR200A, MIR200B, MIR200C, MIR202, MIR203A, MIR204, MIR205, MIR206,
MIR208A, MIR208B, MIR20A, MIR20B, MIR21, MIR210, MIR211, MIR212, MIR214, MIR215, MIR217, MIR218-1, MIR219A1, MIR22, MIR221, MIR222, MIR223, MIR224, MIR2355, MIR23A, MIR24-1, MIR25, MIR26A1, MIR26B, MIR27A,
MIR27B, MIR28, MIR296, MIR298, MIR299, MIR29A, MIR29B1, MIR29C, MIR301A, MIR301B, MIR302A, MIR302B, MIR302C, MIR302D, MIR302E, MIR30A, MIR30B, MIR30C1, MIR30C2, MIR30D, MIR30E, MIR31, MIR3148, MIR3173, MIR32,
MIR320A, MIR323A, MIR326, MIR328, MIR329-1, MIR330, MIR335, MIR337, MIR338, MIR339, MIR33A, MIR33B, MIR340, MIR342, MIR345, MIR346, MIR34A, MIR34B, MIR34C, MIR361, MIR3619, MIR362, MIR363, MIR365A, MIR3661,
MIR371A, MIR372, MIR373, MIR374A, MIR374B, MIR376C, MIR378A, MIR379, MIR383, MIR384, MIR3909, MIR409, MIR410, MIR411, MIR423, MIR424, MIR425, MIR4286, MIR429, MIR448, MIR449A, MIR4516, MIR451A, MIR454, MIR455,
MIR4632, MIR4686, MIR4691, MIR483, MIR485, MIR486-1, MIR487B, MIR488, MIR490, MIR491, MIR492, MIR493, MIR494, MIR495, MIR497, MIR498, MIR499A, MIR501, MIR503, MIR505, MIR506, MIR508, MIR509-1, MIR511, MIR514A1,
MIR515-1, MIR517A, MIR517C, MIR518A1, MIR518B, MIR518C, MIR519A1, MIR519B, MIR519D, MIR519E, MIR520A, MIR520B, MIR520C, MIR520D, MIR520E, MIR520H, MIR526A1, MIR543, MIR544A, MIR548C, MIR548D1, MIR548P, MIR551A, MIR552, MIR5588,
MIR562, MIR572, MIR573, MIR582, MIR588, MIR590, MIR607, MIR608, MIR6086, MIR613, MIR625, MIR638, MIR639, MIR640, MIR644A, MIR650, MIR654, MIR655, MIR657, MIR659, MIR661, MIR663A, MIR665, MIR675, MIR708,
MIR758, MIR767, MIR769, MIR873, MIR874, MIR876, MIR877, MIR885, MIR892B, MIR9-1, MIR920, MIR92A1, MIR92B, MIR93, MIR935, MIR939, MIR96, MIR98, MIR99A, MIR99B, MIRLET7A1, MIRLET7B, MIRLET7C, MIRLET7E, MIRLET7F1,
MIRLET7G, MIRLET7I, NOVA1, NOVA2, PTENP1-AS, RBM24, SHFL, SRSF3, SRSF4, SSB, TYMS
